Organism: Homo sapiens
Source: Harmonizome dataset HuGE Navigator Gene-Phenotype Associations
Set type: phenotype
Association: gene-phenotype associations by automated GWAS curation
Measurement: genetic association by text-mining

Genes (1201):
ABCA1, ABCA5, ABCA6, ABCA7, ABCB1, ABCB11, ABCC1, ABCC2, ABCC3, ABCC4, ABCF1, ABCG2, ABCG8, ABL1, ABO, ACE, ACTA2, ACVR1B, ACVR1C, ACVR2A, ACVR2B, ADAM19, ADARB1, ADGRG6, ADGRL2,
ADH1A, ADH1C, ADRB2, AGER, AGO1, AGO2, AGT, AGTR2, AHR, AHRR, AIMP2, AJAP1, AKAP19, AKAP9, AKR1A1, AKR1C1, AKR1C2, AKR1C3, AKR1C4, AKT1, AKT2, ALAD, ALDH1A1, ALDH1L1, ALDH2,
ALK, ALOX12, ALOX15, ALOX5, AMACR, AMHR2, AMT, ANKRD62P1-PARP4P3, ANKS1A, ANKS1B, ANPEP, APAF1, APC, APCDD1, APEH, APEX1, APLNR, APOA2, APOA4, APOB, APOE, AQP2, AQP9, AR, ARG1,
ARG2, ARHGDIB, ARHGEF11, ARNT, ATF2, ATM, ATP1B2, ATP2A2, ATP2A3, ATP7B, ATR, ATXN2, ATXN7L2, AURKA, AXIN2, BAG1, BAG6, BAK1, BAP1, BARD1, BAX, BCL2, BCL2L11, BCL2L14, BCL6,
BCR, BGN, BHLHE41, BHMT, BIK, BIRC2, BIRC3, BIRC5, BLM, BMP1, BMP2, BMP4, BMP8A, BNC2, BRAF, BRCA1, BRCA2, BRIP1, BTBD3, BUB1B, C5AR1, C8orf34, CALCR, CAMKK1, CARD10,
CASC8, CASP1, CASP10, CASP14, CASP2, CASP3, CASP5, CASP6, CASP7, CASP8, CASP9, CASR, CAT, CAV1, CBR1, CBR3, CBS, CCL2, CCL20, CCL22, CCL5, CCL8, CCN2, CCNA1, CCNA2,
CCNB1, CCNB2, CCND1, CCND2, CCND3, CCNE1, CCNH, CCR2, CCR3, CCR5, CCT5, CD14, CD1A, CD28, CD38, CD4, CD40, CD70, CD74, CD80, CD81, CD86, CDA, CDC123, CDC25A,
CDC25B, CDC25C, CDH1, CDH8, CDK1, CDK2, CDK4, CDK5, CDK6, CDK7, CDKN1A, CDKN1B, CDKN1C, CDKN2A, CDKN2B, CDKN2B-AS1, CDKN2C, CDKN2D, CDKN3, CEACAM22P, CER1, CETP, CFB, CFH, CFLAR,
CFTR, CGA, CHEK1, CHEK2, CHRNA1, CHRNA3, CHRNA5, CHRNA6, CHRNA7, CHRNA9, CHRNB3, CHRNB4, CHUK, CLOCK, CLPTM1L, CMBL, CMKLR1, CMPK1, CNTNAP2, COL18A1, COL1A1, COL1A2, COL3A1, COMT, CR1,
CRP, CRTAM, CSF1R, CSF2, CSF3, CSMD2, CSNK2A3, CSTA, CSTF1, CTH, CTLA4, CTNNB1, CTSH, CX3CR1, CXCL1, CXCL12, CXCL13, CXCL6, CXCL8, CXCL9, CXCR1, CXCR2, CXCR4, CYBB, CYP11A1,
CYP17A1, CYP19A1, CYP1A1, CYP1A2, CYP1B1, CYP24A1, CYP27B1, CYP2A13, CYP2A6, CYP2B6, CYP2C19, CYP2C8, CYP2C9, CYP2D6, CYP2E1, CYP2F1, CYP3A4, CYP3A43, CYP3A5, CYP3A51P, CYP3A7, CYP4B1, CYP4F11, CYP7B1, DAB1,
DAB2, DAB2IP, DCK, DDB2, DDR2, DDX18, DEFB1, DGCR8, DGKG, DHCR24, DHDH, DHFR, DHX9, DICER1, DIO1, DKC1, DLGAP3, DLST, DNAH1, DNAI7, DNAJC18, DNMT3A, DNMT3B, DPYSL3, DRD1,
DRD2, DRD4, DROSHA, DSCAM, DUSP1, DXO, DYNC2H1, EDN1, EDRF1, EEF1A2, EFNB3, EGF, EGFR, EGLN2, EGR1, EIF3A, EIF3H, EIF4E2, ELANE, ELAVL4, EML4, ENG, ENO1, EP300, EPCAM,
EPHA1, EPHA2, EPHA3, EPHA4, EPHA5, EPHA6, EPHA7, EPHA8, EPHB1, EPHB2, EPHB3, EPHB4, EPHB6, EPHX1, EPHX2, ERBB2, ERBB3, ERBB4, ERCC1, ERCC2, ERCC3, ERCC4, ERCC5, ERCC6, ESR1,
ESR2, ETS2, EXO1, EXOC2, EYA2, EZH2, EZR, F2, F5, FADS2, FAM13A, FAM3C, FANCA, FANCG, FAS, FASLG, FBXW7, FCER2, FCGR3A, FDX1, FEN1, FGF11, FGF2, FGF4, FGFR1,
FGFR2, FGFR3, FGFR4, FHIT, FLT1, FLT3, FLT4, FN1, FOLR1, FOS, FOSB, FOXC1, FOXO3, FOXP3, FPGS, FTL, FTO, FZD4, FZD7, GADD45A, GART, GATA3, GATA3-AS1, GC, GCLC,
GCLM, GDF1, GDF15, GEMIN4, GGH, GHR, GNAS, GNG2, GPC5, GPX1, GPX2, GPX3, GPX4, GPX5, GPX6, GPX7, GRPR, GSK3B, GSR, GSS, GSTA1, GSTA2, GSTA3, GSTA4, GSTA5,
GSTCD, GSTM1, GSTM2, GSTM3, GSTM4, GSTM5, GSTO1, GSTO2, GSTP1, GSTT1, GSTT2, GSTZ1, GTF2H1, GTF2H4, GYPA, HADHA, HARS1, HAVCR2, HDAC9, HEG1, HFE, HHIP, HIBCH, HIF1A, HIF1AN,
HLA-A, HLA-B, HLA-C, HLA-DOB, HLA-DQA1, HLA-DQB1, HLA-DRB1, HLA-DRB3, HMGB1, HMGB2, HMGCR, HMOX1, HORMAD2, HP, HPGD, HPRT1, HRAS, HSD11B1, HSD17B1, HSD17B2, HSD17B4, HSD3B1, HSD3B2, HSP90AA1, HSP90AB1,
HSP90B1, HSPA14, HSPA1A, HSPA1B, HSPA1L, HSPA5, HSPA8, HSPB1, HSPB8, HTR1B, HTR1D, HUS1, HYAL2, HYAL3, HYKK, ICAM1, ICOS, IDH1, IDH2, IFNA1, IFNAR1, IFNAR2, IFNB1, IFNG, IFNGR1,
IFNGR2, IFRD2, IGF1, IGF1R, IGF2, IGF2-AS, IGF2R, IGFALS, IGFBP1, IGFBP2, IGFBP3, IGFBP5, IGFBP6, IKBKB, IKBKG, IL10, IL10RA, IL10RB, IL11, IL12A, IL12B, IL12RB1, IL12RB2, IL13, IL13RA1,
IL13RA2, IL15, IL15RA, IL16, IL17A, IL17F, IL17RA, IL18, IL1A, IL1B, IL1R1, IL1R2, IL1RN, IL2, IL22, IL23R, IL2RB, IL3, IL4, IL4R, IL5, IL5RA, IL6, IL6R, IL6ST,
IL7R, INHA, INHBC, INPP4B, INSR, IRAG2, IRAK1, IRAK2, IRAK3, IRAK4, IREB2, IRF1, IRF3, IRF4, IRS1, ITGA11, ITGAL, ITGAM, ITGB2, ITGB3, ITIH2, JAK1, JAK2, JAK3, JUN,
JUND, KARS1, KCNN3, KCTD11, KDR, KEAP1, KIR2DL1, KIR2DL2, KIR2DL3, KIR2DL4, KIR2DL5A, KIR2DP1, KIR2DS1, KIR2DS2, KIR2DS3, KIR2DS4, KIR2DS5, KIR3DL1, KIR3DL2, KIR3DL3, KIR3DS1, KIT, KLF6, KLRK1, KMO,
KMT5A, KRAS, KRT23, KRT81, LAMA5, LAPTM4B, LCAT, LCP1, LDLR, LEMD3, LEP, LEPR, LGALS3, LIF, LIG1, LIG3, LIG4, LIN28A, LIN28B, LIPC, LITAF, LMO2, LMOD1, LOX, LPL,
LRFN2, LRP5, LRP6, LRRTM4, LSP1, LST1, LTA, LTBP1, LTBP4, MAD1L1, MAD2L1, MAFG, MAGEA4, MAOA, MAP2K1, MAP2K4, MAP2K5, MAP3K1, MAPK1, MAPK11, MAPK12, MAPK13, MAPK14, MAPK7, MAPKAP1,
MAPKAPK2, MASP1, MATR3, MBD1, MBD2, MBD4, MBIP, MBL2, MCL1, MDM2, ME1, MEN1, MEOX2, MEST, MET, METAP2, MFSD2A, MGMT, MIF, MINDY3, MIR1-2, MIR100, MIR101-1, MIR101-2, MIR106B,
MIR107, MIR10B, MIR122, MIR124-1, MIR125B1, MIR126, MIR127, MIR128-1, MIR133A2, MIR139, MIR145, MIR146A, MIR149, MIR153-2, MIR154, MIR155, MIR155HG, MIR184, MIR185, MIR192, MIR193B, MIR196A1, MIR196A2, MIR197, MIR202,
MIR204, MIR205, MIR21, MIR211, MIR218-2, MIR219A1, MIR22, MIR23B, MIR24-1, MIR26A1, MIR26B, MIR27A, MIR27B, MIR299, MIR29A, MIR29C, MIR302D, MIR30A, MIR30B, MIR30C1, MIR30C2, MIR31, MIR32, MIR323A, MIR326,
MIR329-1, MIR330, MIR331, MIR339, MIR346, MIR34A, MIR34B, MIR367, MIR372, MIR378A, MIR381, MIR423, MIR492, MIR499A, MIR605, MIR7-1, MIR93, MIR99B, MIRLET7A2, MIRLET7D, MITF, MLH1, MLH3, MLLT3, MMP1,
MMP12, MMP13, MMP2, MMP3, MMP7, MMP8, MMP9, MMS19, MNAT1, MOK, MPDU1, MPG, MPO, MRE11, MS4A3, MSH2, MSH3, MSH4, MSH5, MSH6, MSI1, MSR1, MSRA, MT-ND2, MT-TL1,
MTHFD1, MTHFD2, MTHFR, MTMR3, MTOR, MTR, MTRR, MUC1, MUC4, MUC5AC, MUTYH, MVP, MX1, MYBL2, MYC, MYCL, MYD88, MYH2, MYNN, MYO5A, MYOF, NAA80, NALCN, NAPG, NAT1,
NAT2, NBN, NCF2, NCOA2, NCOA3, NCOA6, NEIL1, NEIL2, NELL1, NF2, NFE2L2, NFKB1, NFKB2, NFKBIA, NFKBIE, NFYC, NINJ1, NKX2-1, NME1, NME2, NOCT, NOD2, NODAL, NOS1, NOS2,
NOS3, NPHP4, NQO1, NR1H4, NR1I2, NR4A1, NRAS, NRG1, NRXN1, NT5C2, NUBP1, NUBP2, NUDT1, NUDT5, OCA2, OGG1, OPN3, OPRD1, OPRM1, OR12D3, P2RX1, P2RX7, P4HA2, PAK6, PAPPA2,
PARP1, PARP4, PCDH7, PCNA, PCTP, PDCD5, PDCD6, PDCD6IP, PDE1C, PDGFB, PDGFRA, PDGFRB, PDZRN3, PECAM1, PER3, PGBD1, PGR, PHACTR2, PHB1, PHKB, PHLDA3, PIEZO2, PIK3AP1, PIK3CA, PIK3CD,
PIM1, PIN1, PIP4K2A, PIWIL4, PLA2G2A, PLA2G6, PLAU, PLAUR, PLCB1, PLCH1, PLK1, PLPP3, PMS1, PMS2, POLB, POLD1, POLE, POLG2, POLI, POLK, POLN, POLR1G, POLR1H, POLR2A, POLR2B,
POLR2C, POLR2H, PON1, POT1, PPARA, PPARD, PPARG, PPP1R12A, PPP1R13L, PPP1R18, PPP2CA, PPP2R1A, PPP2R1B, PPP2R2A, PPP2R2B, PPP2R5C, PPP2R5E, PRC1, PRDM2, PRKCE, PRKDC, PRKN, PROM1, PRRC2A, PSMA4,
PSMB9, PTCH1, PTEN, PTGER2, PTGIS, PTGS1, PTGS2, PTH, PTPA, PTPN13, PTPRG, PTPRH, PTPRJ, PWAR1, PXN, RAB15, RAB3D, RAB4B, RAC1, RACK1, RAD17, RAD18, RAD21, RAD23B, RAD50,
RAD51, RAD52, RAD54L, RAG1, RAN, RARB, RASA1, RASGRF2, RASSF1, RASSF8, RB1, RB1CC1, RBFOX1, RBMS3, RECQL, RECQL4, RERG, RET, REV1, REV3L, RFC1, RFC4, RGS1, RGS12, RGS17,
RGS2, RGS5, RGS6, RGS7, RIGI, RMDN2, RNASEL, RNF39, ROS1, RPA1, RPA3, RPA4, RPS6KB2, RRM1, RRM2, RRM2B, RUNX1T1, RXRA, RXRB, S100A1, S100A2, SAT2, SAXO1, SCARB1, SCGB1A1,
SCUBE2, SDK1, SEC14L2, SELE, SELENOF, SELENOP, SELL, SELP, SEMA3B, SEMA3C, SEPSECS, SEPTIN2, SERPINA1, SERPINA3, SERPINB2, SERPINE1, SERPINE2, SEZ6L, SFTPA1, SFTPA2, SFTPB, SFTPD, SH3GLB1, SH3RF1, SHBG,
SHE, SHMT1, SIPA1, SIRT1, SKP2, SLAMF1, SLC10A2, SLC17A2, SLC17A8, SLC19A1, SLC22A3, SLC23A1, SLC23A2, SLC28A1, SLC28A2, SLC28A3, SLC29A1, SLC29A3, SLC2A1, SLC2A4, SLC30A1, SLC30A2, SLC30A4, SLC30A5, SLC31A1,
SLC35D2, SLC39A2, SLC4A2, SLC6A18, SLC6A3, SLCO1B1, SMAD1, SMAD2, SMAD3, SMAD4, SMAD5, SMAD6, SMAD7, SMAD9, SMARCA2, SMC1B, SMURF1, SMURF2, SND1-IT1, SOAT2, SOCS2, SOD1, SOD2, SOD3, SP1,
SPP1, SPTAN1, SRA1, SSPN, SSTR3, STAT1, STAT3, STAT6, STK11, STK32A, STK39, STXBP5, SULT1A1, SULT1A2, SULT1E1, SUMO1, SUV39H2, SYK, SYNE3, TBXAS1, TCF19, TDG, TEP1, TERF1, TERF2,
TERF2IP, TERT, TFF1, TFF3, TFPI2, TFRC, TGFB1, TGFB2, TGFB3, TGFBR1, TGFBR2, TGFBR3, TGM1, TGM2, TGM5, THSD7B, TIMP3, TIMP4, TLR1, TLR10, TLR2, TLR3, TLR4, TLR5, TLR6,
TLR7, TLR8, TLR9, TMBIM1, TMEM205, TNF, TNFAIP1, TNFRSF10A, TNFRSF10B, TNFRSF1A, TNFRSF1B, TNFRSF6B, TNFSF8, TNIP1, TNKS, TP53, TP53BP1, TP53I3, TP63, TP73, TRAF1, TRAF2, TRAF3, TRAF4, TRAF5,
TRDMT1, TRIT1, TSBP1, TSG101, TSPO, TSPO2, TYK2, TYMS, TYR, UBE2I, UBE2N, UBR1, UCP3, UGT1A1, UGT1A4, UGT1A6, UGT1A7, UGT1A9, UGT2B17, UGT3A2, VASN, VCAM1, VCAN, VCP, VDR,
VEGFA, VTI1A, WDR64, WHR1, WRAP53, WRN, WWOX, XAB2, XBP1, XIAP, XPA, XPC, XPO5, XRCC1, XRCC2, XRCC3, XRCC4, XRCC5, XRCC6, XXYLT1, YAP1, ZBTB12, ZEB1, ZFPM1, ZNF230,
ZNF350

Gene list: Lung Neoplasms
